Wnt Signaling Pathway
Mus musculus, miEAA, miRPathDB WikiPathways mature

microRNAs (11):
mmu-miR-344d-3p, mmu-miR-146a-5p, mmu-miR-203-5p, mmu-miR-16-5p, mmu-miR-143-5p, mmu-miR-344e-3p, mmu-miR-410-3p, mmu-miR-154-5p, mmu-miR-133a-3p, mmu-miR-669f-3p, mmu-miR-499-5p
